Gene set: PMC9528698-NIHMS1835045-supplement-Supp Table 12 2.xlsx-TTN control-Gene TTN
Species: Homo sapiens
Database: Enrichr library Rummagene kinases
Study: PMC9528698
Set type: gene sets mined from supplementary tables of open-access papers
Resource: https://rummagene.com/

Genes (229):
ABHD2, ABTB2, ACTA1, ADAM28, ADGRL3, AKTIP, APPL2, ARHGAP26, ASIP, ATAD2, ATOSA, ATP13A3, ATP2C1, ATP6V1F, ATRNL1, B3GALNT2, B3GALT5, BABAM2, BAIAP2, BCL2, BEX1, BEX2, BICD1, BMAL1, C5AR1,
CALD1, CARMIL1, CBFB, CCDC6, CECR2, CFAP61, CHST3, CHST7, COLQ, COPA, CPEB4, CREB5, CRIM1, CSGALNACT2, CUX2, DCBLD2, DDR2, DGKG, DHRS3, DIAPH1, DLG1, DLGAP4, DOCK5, DOK5, DPYSL2,
EDNRA, EEF1A1, EEF1A1P5, EIF2AK3, ELF1, EPB41L4B, EPHA7, EXOC6, FARP1, FBXW11, FEZ2, FKBP5, FLNB, FLNC, FNDC3B, FOXO3, FSIP1, FSTL3, GABPB2, GPHN, GPR137C, GREB1L, GRK3, HACL1, HBA1,
HBA2, HBB, HBD, HEG1, HEPH, HSPG2, IER5, IGF1R, ILDR2, INPP4B, INSR, IRS2, JAK1, JAK2, KATNIP, KCNAB2, KCNK1, KCP, KIFAP3, KLHL3, KLHL36, KLRD1, KREMEN1, LDLRAD4, LMOD1,
LPIN1, LRRC1, LTBP1, MAMDC2, MAP2, MBOAT2, MEAF6, MFAP3, MFSD2A, MKNK1, MRPL33, MTM1, MTMR14, MTR, MXRA7, MYO18B, NCKIPSD, NEURL1B, NF2, NFE2L1, NNMT, NOVA1, NPPA, NPPB, NUAK1,
OAZ2, OSBPL9, P3H2, P3H3, PAFAH2, PARP8, PCBP4, PCDH9, PDCD4, PDE3B, PDE8B, PDLIM1, PDZD2, PGAP2, PHF21B, PIAS1, PIK3IP1, PIK3R1, PIP4K2A, PLCE1, PLEKHM1, PNMT, PPM1B, PPM1E, PREPL,
PRICKLE2, PRKD1, PROS1, PRRX1, PSMD8, PTPN1, PTPN14, PUM1, PXN, RANBP17, RBL2, RHOBTB1, RNF115, RNF146, RNF217, ROR1, RORA, RPL18, RPL29, RPL8, RPS3, RPS6KA2, RRAS2, RTN4, RYBP,
SH3BGR, SHC4, SHQ1, SLC16A9, SLC1A3, SLC22A3, SLC35G1, SLC43A2, SLC44A1, SLC4A7, SLC6A6, SLC7A8, SLK, SMAD6, SMAD9, SORT1, SOX9, SPEN, SPINK1, SPOCK1, SPRED1, SRGAP3, STK39, SUCLG2, SVIL,
SYNE2, TDRD9, TENM3, TMEM71, TMTC1, TPM3, TRIM63, TRPC1, UACA, UBE3A, UBR1, UBR4, URB1, USP53, UST, VCL, WNT9A, XPO1, XPR1, YBX3, YWHAG, ZBTB16, ZDHHC14, ZMAT1, ZNF106,
ZNF189, ZNF483, ZNF518A, ZYG11B
